# WAY-321944

Organism: Homo sapiens
Source: Probes & Drugs

Targets (5):
- TSHR (thyroid stimulating hormone receptor): biochemical pActivity 5.0
- CYP2C19 (cytochrome P450 family 2 subfamily C member 19): biochemical pActivity 4.5
- ADRA1D (adrenoceptor alpha 1D): biochemical pActivity 5.43
- CYP2C9 (cytochrome P450 family 2 subfamily C member 9): biochemical pActivity 4.6
- CYP3A4 (cytochrome P450 family 3 subfamily A member 4): biochemical pActivity 4.65
